GO term: aromatic-L-amino-acid decarboxylase activity
Species: Drosophila melanogaster
Database: Gene Ontology annotations
Description: Catalysis of the reaction: L-amino acid + H+ = R-H + CO2.
Identifier: GO:0004058
Parent terms: is a carboxy-lyase activity
Child terms with annotated genes: 5-hydroxy-L-tryptophan decarboxylase activity (1); L-dopa decarboxylase activity (1)
Aspect: molecular function
Evidence codes: IBA biological aspect of ancestor; IDA direct assay; IEA electronic annotation; IMP mutant phenotype

Genes annotated directly (1):
- Ddc (Dopa decarboxylase): enables, IDA PMID:6133219; IMP PMID:6133219; IEA; IBA
